Abnormal Cerebral Hemisphere Morphology MP:0008540
Mus musculus, Enrichr library MGI Mammalian Phenotype Level 4 2024

Set type: genes associated with a phenotype
Resource: http://www.informatics.jax.org/

Genes (26):
Dmrta2, Ache, Fubp1, Casp9, Aga, Wdfy3, Gnpat, Aspm, Fgfr2, Emx2, Foxg1, Mks1, Apaf1, Gli3, Gpt2, Cit, Pten, Zic2, Dyrk1a, Atp7b, Eif4h, Nr2e1, Rere, Slc9a6, Fkbp8,
Vangl2
